Organism: Homo sapiens
Source: Gene Ontology annotations
Aspect: biological process
Evidence codes: IBA biological aspect of ancestor; IDA direct assay; IEA electronic annotation; IMP mutant phenotype; NAS non-traceable author statement; TAS traceable author statement

Genes annotated directly (11):
- CENPA (centromere protein A): involved in, IDA PMID:11682612
- CENPI (centromere protein I): involved in, IEA; IBA
- CENPN (centromere protein N): involved in, IEA
- CENPP (centromere protein P): involved in, IEA
- CENPW (centromere protein W): involved in, TAS PMID:19533040
- HJURP (Holliday junction recognition protein): involved in, IMP PMID:19410544; IMP PMID:19410545; IBA
- ITGB3BP (integrin subunit beta 3 binding protein): involved in, IEA
- MIS18A (MIS18 kinetochore protein A): involved in, NAS PMID:38951710; IBA
- MIS18BP1 (MIS18 binding protein 1): involved in, NAS PMID:38951710
- NASP (nuclear autoantigenic sperm protein): involved in, IBA
- OIP5 (Opa interacting protein 5): involved in, NAS PMID:38951710; IBA

Complexes and other annotated entities (1):
- CENP-A recruiting complex: involved in, NAS PMID:38951710

GO term: CENP-A containing chromatin assembly
The formation of chromatin containing the histone H3 variant CENP-A to form centromeric chromatin. This specialised chromatin occurs at centromeric region in point centromeres, and the central core in modular centromeres.
Identifier: GO:0034080
Synonyms: CENP-A containing nucleosome assembly at centromere; centromere-specific histone exchange; centromeric DNA replication-independent nucleosome assembly; DNA replication-independent nucleosome assembly at centromere
Parent terms: is a chromatin organization; part of kinetochore assembly
